Organism: Mus musculus
Source: Mouse Genome Informatics, Mammalian Phenotype annotations of single-gene genotypes

Genes whose perturbation gives this phenotype (7):
- Foxc1 (forkhead box C1): Foxc1<ch>/Foxc1<+> PMID:10767326
- Foxf2 (forkhead box F2): Foxf2<W174R>/Foxf2<+> PMID:22022403
- Lgr4 (leucine-rich repeat-containing G protein-coupled receptor 4): Lgr4<Gt(LST020)Byg>/Lgr4<Gt(LST020)Byg> PMID:18424556
- Lmx1b (LIM homeobox transcription factor 1 beta): Lmx1b<tm1Rjo>/Lmx1b<tm1Rjo> PMID:20568247
- Mitf (melanogenesis associated transcription factor): Mitf<mi-tg>/Mitf<mi-tg> PMID:8402531
- Pxdn (peroxidasin): Pxdn<mhdakta048>/Pxdn<mhdakta048> PMID:24895407
- Tim (translocation induced circling mutation): Tim<T(4;17)3Lws>/Tim<+> PMID:9922387

Phenotype: ciliary body hypoplasia
decrease in the number of normal cells in normal arrangement in the ciliary body, typically resulting in decreased size
Identifier: MP:0013743
Synonyms: hypoplastic ciliary body
Parent terms: is a abnormal ciliary body morphology
